# olfactory receptor binding

Organism: Xenopus tropicalis
Source: Gene Ontology annotations
Aspect: molecular function
Evidence codes: IBA biological aspect of ancestor

Binding to an olfactory receptor.

Genes annotated directly: enables, IBA (6):
- rtp3d (receptor (chemosensory) transporter protein 3 gene D)
- rtp3a.3 (receptor (chemosensory) transporter protein 3 gene A gene 3)
- rtp3 (receptor transporter protein 3)
- rtp3e (receptor (chemosensory) transporter protein 3 gene E gene 1)
- rtp3b (receptor (chemosensory) transporter protein 3 gene B)
- reep1 (receptor accessory protein 1)

Identifier: GO:0031849
Parent terms: is a G protein-coupled receptor binding
